Organism: Drosophila melanogaster
Source: Gene Ontology annotations
Aspect: biological process
Evidence codes: IMP mutant phenotype

Genes annotated directly (1):
- Ir76b (Ionotropic receptor 76b): involved in, IMP PMID:23766326

GO term: cellular response to salt
Any process that results in a change in state or activity of a cell (in terms of movement, secretion, enzyme production, gene expression, etc.) as a result of a salt stimulus.
Identifier: GO:1902075
Parent terms: is a cellular response to chemical stimulus; is a response to salt
